Organism: Homo sapiens
Source: Harmonizome dataset CCLE Cell Line Gene Expression Profiles (part 2 of 2)
Set type: cell line
Association: gene-cell line associations by differential expression of gene across cell lines
Measurement: gene expression by microarray

High expression, continued:
PORCN, LOC401442, ASB15, TMEM51-AS1, ZSCAN10, SCRT1, SP7, STAT2, DKFZP434A062, RHBDD3, B3GNT4, CFAP410, PTK7, PCYOX1L, SH2D5, TEDDM1, WFDC8, MAST1, TEX13A, IGLV2-14, DEFB118, GATA1, HMCN2, CAMK2B, CROCCP2,
MPP3, R3HDML, MMD2, MFN2, GPR61, INO80C, MYO1E, LBP, RAX2, PTPRE, LOC100271832, ACTN3, PGC, PPIL2, SLC6A15, HDAC10, H1-6, GPD1, SHPK, BARHL1, CCDC172, SLC22A15, KASH5, PLVAP, DDX4,
CDKL5, RLN3, KCNJ4, MUCL3, SLC1A6, PLIN1, SRGAP3-AS2, SPRYD3, SYP, ZNF710, PHOX2B, ZCWPW1, PPM1F, SLC23A3, CERS5, CCR4, COLQ, MELTF-AS1, DNAH9, ZNF444, FNDC7, LRIT1, KDM4C, FLYWCH1, MESP2,
MYRF-AS1, YJEFN3, ZC3H7B, STAB1, KY, VPS13D, ADGRA1, CRACDL, CDCP1, NKX2-8, AQP7, SNCB, GPR162, LOC100506504, FCN1, NRIP2, LOC283194, CLCN7, ROBO3, TMED1, PNLIP, MOG, VPS16, SLC35B2, AP2A2,
BCAP31, HEPACAM, HR, TGFBR2, CASP5, CETN1, SLC6A3, HAND2, LOC284080, CLC, FHOD1, PHRF1, CD1B, STK36, HS3ST6, FRMD7, CCDC140, FAM215A, CDC42BPG, METTL17, CDH23, LTK, SPEF1, IGHV3-23, SPATA19,
MEAK7, FOXO4, UVSSA, STUM, NLRP1, MMP17, DGCR5, OR1C1, HK2, SSR4P1, SLC22A31, APBB3, GABARAPL3, HBG2, NTN5, RNASE3, CMTM2, KCNIP2, AMER3, ATP6V1H, NEURL4, MBLAC1, PTH1R, GPC2, KRTAP8-1,
LINC00545, LRFN2, KIF2B, RABGGTA, GRIK4, PLD5, MR1, TCF20, FIGLA, KPLCE, GALNT18, KCNA2, TRAV13-1, ARHGEF19, KIF25, CDK10, SLC24A2, P2RX3, CHRD, TMEM9B, DNAAF1, CLDN17, SULT4A1, LCN8, CPLX3,
KLK7, MOGAT1, TAFAZZIN, CCL1, MFSD2A, OTOR, GPR12, FOXH1, IL3RA, IL1RN, DAGLA, LAMC2, SFXN5, TMEM154, LHX6, AGRP, GLG1, ITFG1, WDR81, DECR2, ZNF497, CIAO3, HTRA1, GRAMD2A, ZSWIM8,
USP29, GPR4, GPAA1, ZNF32-AS3, NEUROD4, POLR2A, IL17B, USP35, FST, GLI1, NCR1, DKK4, LCAT, RDH11, ZSCAN1, TMEM63A, RTP3, NIPAL4, ITGA2B, IL36A, SLX4, SFTPB, LMBR1L, TSKS, HGFAC,
APOB, ZNF783, ADRA1D, HPX, CCNL2, HCRTR1, FAM171A2, CYB5R1, MUC6, OR1J2, LY6G6C, NPPA, HCRT, ADRB3, ZDHHC8, FDPS

Low expression (1370):
NTAQ1, SP2, POLR2K, SKA2, FTL, LSM6, KCTD20, CIAO2A, PPP1R2, MRPL50, FGD5-AS1, ARL5A, SUMO1, PPP6C, PSMG4, ZNF143, HSCB, EIF3J, ATF1, NDUFA5, STMP1, NOL7, SLU7, PPIL1, TSLIG1,
POMP, RPS11, GON7, ANAPC10, RHNO1, LSM5, CBLL1, C1D, CDK2AP2, TRIR, POLE3, ISCA1, YWHAE, BANF1, LIN37, SELENOT, VTI1B, C2orf69, PPP2R3C, FASTKD3, C15orf40, ANKRD13C, PAPOLA, NIPSNAP2, YTHDF3,
TSEN15, COPZ1, C1orf50, ASB8, OTUD6B, GABPA, ATG3, TRAPPC13, BCL7B, RPAP3, SEPHS1, MED4, GMFB, GPN3, DBR1, RPIA, KBTBD2, RBM22, MZT1, UBE2D2, THAP1, DDX59, ERH, NIPSNAP3A, DPH3,
LOC100129361, RNF10, MATR3, CWC22, UBE2B, ELOC, SCYL2, NAF1, UBE2V2, KCTD18, SERP1, LSM4, SNRNP27, SVBP, ZFP1, EAPP, NUP160, UBXN2A, PRIM2, C11ORF48, IMMP1L, SNX4, PCNP, CRIPT, THAP5,
ANAPC15, EPC2, RAP1A, NDUFB1, MRPL48, NAA50, FYTTD1, PTP4A2, LAMTOR3, MRPS18C, USP38, HTATSF1, RPS19BP1, CHCHD3, TBCCD1, EXOC5, POLR2I, PICALM, PPP1CB, ISG20L2, CARM1, TBCC, NIP7, ITGB1BP1, ATP6V1C1,
ZNF277, C2orf76, CCDC34, COXFA4, LSM10, DCK, PTRHD1, CENPS, LIN7C, SNHG5, PPIP5K2, ETFRF1, ZNF706, ANAPC13, MASTL, BUD31, ACBD5, KIF11, COMMD2, C19orf53, SRP9, CCDC6, RAB18, TUBGCP3, CDK4,
RITA1, STEEP1, TRMT61B, TMEM170A, ATG5, MED29, NFYB, GPX4, UBL7, SPAST, CENPL, GOSR2, BRIX1, HDAC8, PLEKHA3, SFR1, ENY2, RBM12, MCUR1, SENP1, PPP1CC, MAD2L1, OSGIN2, YEATS4, C3orf38,
MAF1, LRRC70, GORAB, CNOT4, GRB2, METTL21A, BTF3L4, ARMC8, H2AZ2, ARHGAP11A, SPRTN, NDUFAF4, SUV39H2, PRPF18, MIS18A, MRPL30, EEFSEC, HINT3, MRPL19, DCLRE1C, PPP1R11, RNF38, BLOC1S6, SNAP29, ENOPH1,
MAGOH, NDUFB3, SUB1, ATP5PF, PGGT1B, ATMIN, LYPLA1, NXT2, SRSF3, CMC1, PMF1, RSL24D1, MEA1, LOC100507564, TIGD1, MED8, NDUFA6, HNRNPC, TOMM5, TAF11, SNRPF, MED30, PRR3, THOC7, RAD1,
ACTR6, GLRX5, CCDC59, THAP11, SEC61G, FANCB, RP9, LYRM4, FUBP3, API5, PPIL4, PDE12, CCNY, SUMO3, SEPHS2, HNRNPUL1, C4orf46, PAXIP1, RBM48, PRELID3B, AZIN1, CREB1, SPATA2, VCPKMT, ABCB10,
AMZ2P1, TMA16, AKT1S1, TIMCC, RPL38, MED20, KIN, NUP54, MBIP, TADA1, UBE2L3, CHUK, TOMM6, CDKN2AIP, SMNDC1, ARPP19, VCF2, TRAPPC1, CFL1, CYB5B, STAG1, RFWD3, EEF1AKMT2, GTF2F2, TIMM8A,
RWDD3, CPSF6, ZBTB2, SRFBP1, ZCCHC9, FBXO28, SDHC, FBXW11, THUMPD1, TRAPPC6B, UBE2J1, COX20, SELENOF, MRPL20, SPC25, COPE, RPP38, MIEN1, LLPH, DNAL1, FCF1, VPS72, C12orf43, NDUFA3, SCP2,
STXBP3, ZBTB41, PFDN4, SP3, ANKRD54, DNAJC19, COMMD10, CENPN, PHAX, KANSL1-AS1, CBX3, NKAP, PDAP1, ZBTB14, DCPH1, PSTK, FAM204A, SF3B4, USP6NL, MYNN, RABIF, GNA13, EIF2AK1, RNF141, ZNF670,
SIAH2, DCLRE1B, BBIP1, PAK1IP1, EIF1AD, TIMM17A, LRR1, ORC4, NDUFAF6, CCDC124, RAD23A, PDIK1L, CENPK, MRM2, ZNF174, ZCRB1, RANBP9, RNF166, ZNF639, DAP, SART1, DCTN4, ATF7, ASTE1, UBE2D1,
NUDT15, CEP20, NEK4, GTF3A, RASGEF1A, BPGM, TASOR2, LOC100507217, VAMP7, PFN1, HIKESHI, BOLA3, LAMTOR5, POLR2D, PRPF38A, NR1D2, RPL5, RMND1, C8orf33, NDUFB5, NAA30, UBR7, TBPL1, ATG4C, TPRKB,
KRABD5, AGFG1, PPCDC, SACM1L, ACTL6A, CHCHD1, HAUS2, RPE, COP1, SPTY2D1, MOSPD3, RPL36, HCCS, TTC33, SLC25A32, TSLIG2, BBLN, SAXO6, MRPL35, OAZ1, PSMC4, ZNF184, BBS5, RAB8A, MEPCE,
ARL16, MRPL38, MED21, PDSS1, NUP43, LRRC57, SF3A2, KATNBL1, AP2M1, DTD2, ZNF644, NDUFA12, CMC2, CIAO1, R3HCC1, MRPL22, RNF14, MRPL13, AIRIM, COX7A2, WARS2, NADK2, NUP35, UQCC3, AKAP7,
MRPL9, COA3, CDV3, PGRMC2, AIMP1, UBE2G1, ARMC1, PRKG2, SIKE1, ARL5B, BKGD, ZNF684, ATP5MJ, VPS37A, SLBP, ZBTB24, MRPL3, EXO1, CHAC2, GET3, AP1AR, ACADM, CCDC89, CLPX, ZNF367,
EFCAB11, ZNF124, DNLZ, RNF7, PPHLN1, SEC61B, COA5, ZNF713, TCP1, PNO1, KIF18A, ALG13, ZKSCAN5, GABPB1, MZT2B, TAF9B, DNAJC25, H2AZ1, WWP1, CDKN1B, SSU72, LIN52, UBL3, MRS2, ECT2,
CIZ1, STAG3L4, MAD1L1, UPF3B, URI1, RBM18, SNX3, GTPBP8, PEX2, CHEK1, CIP2A, ERI3, SOCS5, ATG13, PPP4R2, SRP14, SDHD, MEAF6, POLD2, WDR20, SAP30L, PIN1, KIAA1191, STAU2, UTP15,
SNRPD1, MAPK9, PRKRA, COMMD8, SEH1L, SKIC8, NAPG, CNOT7, CITED2, C22orf39, NFU1, HELQ, PATL1, CREBL2, TCF12, WDSUB1, RRP15, TSN, RB1CC1, RPS6KC1, ING3, MRPL47, CUL2, ATP23, GSKIP,
ZNF33B, PIBF1, CPED1, ANKRD40, TMEM14B, FAM220A, PPM1B, ZBTB35, KCTD21, DYNLRB1, SLC25A16, MRPL33, RNF6, TOMM7, ZBED8L, EIF3M, KRAS, NAPA, HYCC2, RBM17, UBR3, RFK, SHKBP1, COX10, RABL3,
MORF4L1, CHRAC1, CCNC, CEP135, MIS12, NKIRAS1, CWC15, MCTS1, RC3H2, MCPH1, CSNK2B, DLAT, TIMM29, VAMP4, OIP5, CIPC, TMEM116, HDIP1, CEP63, FGFR1OP2, SIAH1, COA6, HPS3, DDX42, SMARCE1,
POLR1F, STAM2, ORC6, SRRD, RAB1B, UBP1, LIPT1, GCFC2, SELENOH, AMD1, HSDL1, MED7, SNHG6, CCDC32, TAF6, CMPK1, CMTR2, IREB2, COMMD9, SHCBP1, RBM7, PAIP2, ICE2, ARHGAP21, TANK,
DCTN5, FAU, ZNF2, GSPT1, BCAS2, ZNF92, CETN3, TAB2, NDC80, LAGE3, BAG4, SARNP, GTPBP2, NKAPD1, IKZF5, MBTD1, RABEP1, PABIR2, TIMM10, JUND, CAPZA2, DAZAP2, TTK, CALR, KIR2DL3,
APPL2, TDP2, PSMF1, CENPQ, RPS23, EDF1, ZNF394, UBE2Q1, ASNSD1, RBM12B, SLC25A33, NKX2-3, MED28, LNPK, ZNF146, ATAD2, C17orf58, ACAP2, THTPA, UBA2, MRFAP1, LRRC58, NDUFA2, CRYZL1, PURB,
RPL14, DYRK2, UTP23, CDCA2, PARPBP, CYB5R4, GFM1, SF3B5, RPTOR, RAD51AP1, USE1, PABPC3, PIK3CB, GGPS1, POLR2J, PTPN2, CYCS, COPS9, ZNF652, C8orf76, C11orf58, MALSU1, EAF1, SAMD1, DPY30,
RCHY1, NUF2, RSRC1, COPRS, FBXO8, PPP2R5C, POLR3GL, MRPS15, C1orf174, AKIRIN1, MARCHF7, PAK2, NUDCD2, PRMT3, ZWILCH, EIF4G2, BLOC1S1, AZI2, UBE2F, MRPL14, TBCE, GRSF1, NABP2, TENT2, MPC2,
STMN1, PPP1R15B, CREM, EXOSC3, CECR3, ZFP14, SUPT4H1, ZCCHC17, PET117, RASSF3, RASA2, NDUFB4, C17orf75, SIRAL1, AFG2A, RAB7A, LINC00550, PSMC3IP, CDC34, MNX1, PIGW, PTPN9, ERCC8, GUF1, ABI1,
KMT5A, TAF1A, SDE2, METTL18, CDCA5, DEK, RNASEH2B, MND1, PTPN11, HLA-F-AS1, RAB21, IRF2BP1, NUDT21, TMEM230, SLC35A4, ZNF271P, UQCRB, CCNE2, ID2, RAD21, H2AX, HSPA9, SAP18, ABHD17B, UGDH,
ARL1, ZBED4, GID4, GPATCH11, FAM76B, DESI2, MAPKAPK5, CHORDC1, ABRAXAS1, PLEKHA8P1, APOO, MOSPD1, STRA13, CACYBP, SCML2, PEX19, LYRM1, ERCC4, POLR2E, NRAS, ATP6V1G1, LOC100287896, UBXN7, ZNF138, HNRNPA0,
TUBE1, SNAP47, SKP1, PIGX, RINT1, ANP32A, LOC400099, VTA1, DDIAS, HMGB2, AP5M1, ZNF273, PRCC, ACYP2, BIRC5, TYRP1, FBXO11, KRIT1, TXNL4B, FIZ1, FKBP3, POC1B, BUB1, GTF2I, NR2C1,
NELFB, MRPL12, DNAJC3-DT, CILK1, TRAK2, MTFMT, GLRX2, PXMP2, BRD3OS, ERAL1, PDCL, GNG5, ANKRD13C-DT, KBTBD3, MAML2, MTFR2, MTMR12, ELOF1, DCAF13, ZNF510, ARL2, ARNT, PSMD9, NUBP1, DENND6A,
CNOT3, TRIP4, CENPH, NR2C2, GOLPH3, COPS4, TRUB1, SKA1, MPLKIP, CISD2, COG3, BBOF1, COX11, WBP11, BRMS1L, POLR3F, KPNA4, FBXL3, ABCD3, LMNB1, CDC73, HEXIM2, PHOSPHO2, SASS6, SMAP1,
UBE2Q2, SPOPL, AGGF1, MKRN1, TCF19, FAM120AOS, FOXM1, PACRGL, MAPKAP1, BTBD2, DHX40, SDHAF4, ZRANB1, EIF2B1, ZBTB6, ZNF317, LOC730236, VPS4A, UQCR10, PREB, RFC2, KIF4A, DEPDC1, VBP1, EXOSC10,
EIF4E, ZNF283, PIN4, FAM76A, UTS2B, ANP32E, WDHD1, BECN1, NEDD1, ALG14, ZNF267, SLC25A51, PMVK, MEIOC, MRPL36, CENPW, CTDSPL2, ENSA, GEMIN2, TIPIN, EGLN1, COX5A, SUCLA2, PPP1R21, LAMTOR2,
CCPG1, FANCG, SNX18, MRPS23, ANAPC2, VPS26C, UBA5, STK32A, PI4K2B, CCDC77, HJURP, MTMR2, CENPO, ZNF587B, PCBD2, EID3, SWI5, BLOC1S3, NHP2, ATG10, ARHGAP39, TTF2, NT5DC2, SRBD1, DTWD1,
LYRM7, SNX27, AHCTF1, RAD51D, NDUFB2, ZNF41, DGUOK, MRPL2, RPS21, DBF4, RPL30, NDUFC1, DMAC2L, GAR1, GIN1, MTX2, PDHX, CKS2, HSDL2, GTSE1, HASPIN, WTAP, RPL23, HOOK3, MINDY3,
NEDD8, SMARCAL1, COX7C, GABRR1, ESCO2, SLC25A40, SLC35A3, COX14, HSPA14, DIABLO, FKBPL, KIAA0825, DEDD, ARLN, IFT52, CEP55, OST4, MOCS2, PAFAH1B1, SMIM15, SSBP3, CALM3, ATPAF1, SMIM20, CENPU,
DNAJB6, GATC, UBE2N, TRA2B, MZT2A, BCCIP, CMSS1, CEP120, SDHAF2, DR1, ILF2, EIF3H, LAMTOR1, ASF1A, SRP72, MAD2L2, NRBF2, NELFE, BCL9, MAGOHB, CKAP2L, METTL4, CENPI, STX5, SF3B6,
MGC16142, NCAPH, USP1, ISCA2, RPL8, RWDD1, RAD23B, PLK1, POP7, FLCN, LOC401068, EID2, LHFPL3, DMAC2, C12orf57, OLA1, HIGD1A, USP30, FDX1, SETD9, ELMO2, MRPL52, KBTBD4, METTL1, SECISBP2L,
SNIP1, NUDT5, MTERF3, INIP, FMR1, KICS2, POC5, TSTD2, WDR26, KDM1B, TMEM214, GINS3, ABHD10, ZNF814, PPP4C, DNAJC24, PDCD2, LCORL, FAM66C, TMPO, RRP36, MIER1, GINS2, C17orf100, TET1,
CUL4B, MRPL4, KGD4, GRPEL2, YAF2, UBTD2, TCEANC2, LZIC, DPH2, STK38, DCTN3, C9orf85, RPL35A, MRPS33, NAPEPLD, DUT, DENND1A, ASF1B, INTS4, PROSER1, DEPDC4, ETFA, UNG, GNA12, DTYMK,
EMC2, CCDC61, TPX2, CHMP5, ZNF252P, PSMD12, CDK17, COQ4, MBD6, RBM42, RAP2C, MPC1, ZNF227, PSMB4, LOC100130503, DCAF15, FANCI, KTI12, PLAGL2, THAP4, TMEM14A, TRIM23, ADO, KMT2E, NDUFB6,
SPRING1, VAC14, SPA17, TAF5L, HACE1, UTP11, TRMT112, H3C4, FBXO5, KHDRBS1, EPS15, PRIM1, PCLAF, COX7B, ZNF213, SNX13, FEM1A, CCDC90B, TK1, DAXX, MCM10, RIOK2, NMT1, ADI1, SPTAN1,
DMXL1, RTN4IP1, MAP3K2, TAF7, CENPA, LIMD1, ABRACL, RNF11, PSMG1, CEP57, DLD, CENPB, DTL, GFM2, TIMM9, SLC38A6, CDKN3, SNHG9, TMEM126B, UXT, MRPL23, LARP4B, EDC3, RFC3, SLC4A2,
MSANTD2, RAD17, CASD1, FANCF, WDR25, STYX, FAM218A, DRAP1, NDUFB11, JPT1, TBC1D31, COA8, ZNRF2, LYSMD1, PP2D1, FERRY3, AGTPBP1, LRRC40, NCAPG, SMDT1, GOSR1, NPAT, ZNF225, ZNF180, DPY19L3,
RNF25, ALMS1, ATP5MG, LSM3, CHAMP1, MORN2, TPM3, MRPL34, SOD2, EXOC7, UFC1, VCF1, GCLM, POLDIP3, KCTD5, COMMD3, SYCP3, C5orf34, MRPL54, NTHL1, AURKB, LSM1, ACP1, SNRNP25, MAEL,
DEPDC1B, CGGBP1, OSBPL11, BET1, PPID, FUNDC1, FBXO30, NCSTN, PCGF1, CASP7, C20orf202, ARCN1, ZNF45, PAK4, WASHC3, YIPF4, CCDC138, MYL6B, TRAPPC3, ERI1, CNOT2, DRG1, KPNA2, TRAF7, TMEM170B,
COQ5, DNAJC2, TBL1XR1, HDDC2, MAP3K7, ABCA11P, LARP4, SUGP1, ARL8A, HNRNPR, ARL15, NUP58, IFRD1, QRSL1, HELB, NTAN1, RBM45, PHKB, AGBL3, PARK7, COMMD5, FAM229B, PKN1, POGK, HSF5,
KCMF1, GPR34, RBL2, SSX2IP, CDC42SE2, VPS33A, FBXO3, MIMS1, UBE2K, HAUS8, CNBP, SCN7A, NRF1, KRABD2, ST20-AS1, ZNF93, RNF138, DET1, CEP19, ASB16-AS1, CCSAP, ZCCHC10, NCOA2, MRM3, LINS1,
ZNF569, RPS27A, CHMP7, MSH2, PRPF3, ISOC1, SOCS4, DYNLL1, RUNDC1, EIF3L, FAHD1, GDAP2, HAX1, PET100, PMCH, DHRS4-AS1, MRPS30, C19orf12, RPP30, SMCHD1, OAZ2, SEC24D, TRIP13, TSNAX, PSMA2,
DPM1, HIRA, DCAF16, SCIN, IFT80, PLK4, EME1, TRIM39, SNRNP48, DNAJC21, BNIP2, LNP1, ZFAND2A, RNF2, DENR, EIF1B, ASPSCR1, STRN4, IFT20, MRPL1, C9orf78, CENPBD1P, TIMM8B, USP28, SLC30A6,
IBTK, MRPL49, PGLS, CAPRIN1, KLHL28, POLA2, CDCA8, SSB, CFDP1, TOPORS, MSANTD4, CTDSP2, IDH1-AS1, MAP1S, ATF2, CCNYL1, SNAPIN, PPP2R2D, MISO1, RABGGTB, GTF3C4, RAB11A, COPS2, ZNF232, TESK1,
ZWINT, TTC1, EMC6, TMEM70, LOC339874, CDT1, MBD4, XXYLT1, HSBP1, RNGTT, METTL6, LOC440434, PUS7L, RNF216, NDUFA1, CASP6, SNX16, ARAF, C7orf25, NOP16

Gene set: HMEL
cell line derived from breast (Cancer Cell Line Encyclopedia)
